GO term: ribose phosphate metabolic process
Species: Macaca mulatta
Database: Gene Ontology annotations
Description: The chemical reactions and pathways involving ribose phosphate, any phosphorylated ribose sugar.
Identifier: GO:0019693
Synonyms: ribose phosphate metabolism
Parent terms: is a organophosphate metabolic process; is a carbohydrate derivative metabolic process
Child terms with annotated genes: ribonucleotide metabolic process (209); ribose phosphate biosynthetic process (111); 5-phosphoribose 1-diphosphate metabolic process (4)
Aspect: biological process
Evidence codes: IBA biological aspect of ancestor

Genes annotated directly (1):
- NUDT5 (nudix hydrolase 5): involved in, IBA

Further genes annotated to more specific terms (213):
A0A1D5QMD2, A0A1D5R147, A0A5F7ZJD3, A0A5F7ZRZ3, A0A5F7ZTZ8, A0A5F8A4Z4, A0A5F8AJS7, ABCC6, ADA, ADCY1, ADCY10, ADCY2, ADCY3, ADCY4, ADCY5, ADCY6, ADCY7, ADCY8, ADCY9, ADK, ADPGK, ADSL, ADSS1, ADSS2, AGGF1,
AK1, AK2, AK3, AK4, AK5, AK9, ALDOA, ALDOB, ALDOC, AMPD1, AMPD2, AMPD3, APRT, ARAP1, ATIC, ATP1B1, ATP5F1A, ATP5F1B, ATP5F1C, ATP5F1D, ATP5F1E, ATP5MC1, ATP5MC2, ATP5MC3, ATP5ME,
ATP5MG, ATP5PB, ATP5PD, ATP5PF, ATP6, ATP6V1A, ATP6V1B1, ATP6V1B2, ATP8, BPGM, CAD, CASK, CDA, CMPK1, COX11, CTNS, CTPS1, CTPS2, DECR2, DHODH, DONSON, DPYD, DPYS, ENO1, ENO2,
ENO3, ENO4, ENPP1, ENPP3, ENTPD4, ENTPD5, ENTPD7, EPHA2, F6ZYK2, F7ALL9, F7E5P0, F7GMK9, F7GWL3, G6PD, GAPDH, GAPDHS, GART, GCK, GDA, GIMAP7, GMPR2, GMPS, GNAI3, GPI, GUCY1A1,
GUCY1A2, GUCY1B1, GUCY2C, GUCY2D, GUCY2F, GUK1, HINT1, HK1, HK2, HK3, HKDC1, HP, HPRT1, HSPA8, IMPDH1, IMPDH2, LOC694593, LOC696959, LOC698764, LOC699117, LOC704249, LOC706691, LOC707476, LOC710798, LOC714548,
LRRK2, MFN1, MIMS2, MPP1, MYH3, MYH6, NME1, NME2, NME3, NME4, NME5, NME6, NME7, NME9, NMNAT1, NPPA, NPPB, NPPC, NPR1, NPR2, NT5C, NT5C1A, NT5C2, NT5DC4, NT5E,
NT5M, NUDT18, NUDT2, OLA1, OPA1, PAICS, PAPSS1, PAPSS2, PARG, PARP1, PARP6, PDE2A, PDE2A3, PDE4A, PDE4B, PDE4C, PDE4D, PDE8A, PDE8B, PDE9A, PFAS, PFKFB2, PFKL, PFKM, PFKP,
PGAM1, PGAM2, pgi, PGK1, PGK2, PKLR, PKM, PPAT, PRPS1, PRPS1L1, PRPS2, PRPSAP1, PRTFDC1, RAB23, RFK, RHOQ, SLC25A13, STOML2, SULT1B1, SULT1C3, SULT1C4, SULT1E1, SULT2A1, SULT2B1, TGFB1,
TPI1, TPST1, TPST2, UCK1, UCK2, UCKL1, UCP2, UMPS, UPB1, UPP1, UPP2, VCP, XDH
